Gene set: Human betacoronavirus 2c Jordan-N3/2012 ORF4a protein (gene: ORF4a)
Species: Homo sapiens
Database: Enrichr library Virus-Host PPI P-HIPSTer 2020
Set type: human proteins that interact, or are predicted to interact, with a virus or viral protein
Resource: http://phipster.org/

Genes (61):
- ADAR (adenosine deaminase RNA specific)
- APP (amyloid beta precursor protein)
- ARHGEF11 (Rho guanine nucleotide exchange factor 11)
- ARHGEF4 (Rho guanine nucleotide exchange factor 4)
- ARRB2 (arrestin beta 2)
- B2M (beta-2-microglobulin)
- BAG3 (BAG cochaperone 3)
- BRCA1 (BRCA1 DNA repair associated)
- CD8A (CD8 subunit alpha)
- CDK2 (cyclin dependent kinase 2)
- CSNK2A1 (casein kinase 2 alpha 1)
- DAAM1 (dishevelled associated activator of morphogenesis 1)
- DHX9 (DExH-box helicase 9)
- DIAPH1 (diaphanous related formin 1)
- DICER1 (dicer 1, ribonuclease III)
- DIDO1 (death inducer-obliterator 1)
- DTX3 (deltex E3 ubiquitin ligase 3)
- EGFR (epidermal growth factor receptor)
- ELAVL1 (ELAV like RNA binding protein 1)
- ENAH (ENAH actin regulator)
- EP300 (EP300 lysine acetyltransferase)
- EVL (Enah/Vasp-like)
- EZR (ezrin)
- FASLG (Fas ligand)
- FBXO11 (F-box protein 11)
- FMNL1 (formin like 1)
- FN1 (fibronectin 1)
- GRB2 (growth factor receptor bound protein 2)
- HSPA4 (heat shock protein family A (Hsp70) member 4)
- HSPA5 (heat shock protein family A (Hsp70) member 5)
- HSPA8 (heat shock protein family A (Hsp70) member 8)
- ILF3 (interleukin enhancer binding factor 3)
- MEX3C (mex-3 RNA binding family member C)
- MSN (moesin)
- NKRF (NFKB repressing factor)
- PALLD (palladin, cytoskeletal associated protein)
- PDE4D (phosphodiesterase 4D)
- PFAS (phosphoribosylformylglycinamidine synthase)
- POGZ (pogo transposable element derived with ZNF domain)
- PRKRA (protein activator of interferon induced protein kinase EIF2AK2)
- PSMD4 (proteasome 26S subunit ubiquitin receptor, non-ATPase 4)
- RAD23B (RAD23 nucleotide excision repair protein B)
- SP1 (Sp1 transcription factor)
- SQSTM1 (sequestosome 1)
- SRC (SRC proto-oncogene, non-receptor tyrosine kinase)
- SRPK2 (SRSF protein kinase 2)
- STAT1 (signal transducer and activator of transcription 1)
- STAT3 (signal transducer and activator of transcription 3)
- STAU1 (staufen double-stranded RNA binding protein 1)
- STMN4 (stathmin 4)
- SUMO2 (small ubiquitin like modifier 2)
- TARS1 (threonyl-tRNA synthetase 1)
- TP53 (tumor protein p53)
- UBC (ubiquitin C)
- UBD (ubiquitin like modifier D)
- VARS1 (valyl-tRNA synthetase 1)
- VCAM1 (vascular cell adhesion molecule 1)
- VCP (valosin containing protein)
- WASF1 (WASP family member 1)
- YLPM1 (YLP motif containing 1)
- YY1 (YY1 transcription factor)
